# negative regulation of glycogen biosynthetic process

Organism: Danio rerio
Source: Gene Ontology annotations
Aspect: biological process
Evidence codes: IBA biological aspect of ancestor

Any process that stops, prevents, or reduces the frequency, rate or extent of the chemical reactions and pathways resulting in the formation of glycogen.

Genes annotated directly (2):
- inpp5kb (inositol polyphosphate-5-phosphatase Kb): involved in, IBA
- inpp5ka (inositol polyphosphate-5-phosphatase Ka): involved in, IBA

Identifier: GO:0045719
Synonyms: down regulation of glycogen biosynthetic process; down-regulation of glycogen biosynthetic process; downregulation of glycogen biosynthetic process; negative regulation of glycogen anabolism; negative regulation of glycogen biosynthesis; negative regulation of glycogen formation
Parent terms: is a regulation of glycogen biosynthetic process; is a negative regulation of macromolecule biosynthetic process; is a negative regulation of glycogen metabolic process
Regulates: negatively regulates glycogen biosynthetic process
